decreased vestibular hair cell number
Mus musculus (genes given as human orthologs), Harmonizome dataset MPO Gene-Phenotype Associations

decreased number of cells in the sensory epithelium of the maculae and cristae of the membranous labyrinth of the internal ear which are normally in synaptic contact with the vestibular nerve (Mammalian Phenotype Ontology, MP_0004328)

Link: http://www.informatics.jax.org/searches/Phat.cgi?id=MP:0004328
Set type: phenotype
Association: gene-phenotype associations from phenotyping studies of knockout mice
Measurement: association by various assays depending on phenotype

Genes (13):
- ATF2 (activating transcription factor 2)
- ATOH1 (atonal bHLH transcription factor 1)
- ATP2B2 (ATPase plasma membrane Ca2+ transporting 2)
- EYA1 (EYA transcriptional coactivator and phosphatase 1)
- HMX2 (H6 family homeobox 2)
- HMX3 (H6 family homeobox 3)
- KCNQ1 (potassium voltage-gated channel subfamily Q member 1)
- LAMA2 (laminin subunit alpha 2)
- MYO6 (myosin VI)
- POU4F3 (POU class 4 homeobox 3)
- SLC26A4 (solute carrier family 26 member 4)
- SOX2 (SRY-box transcription factor 2)
- SRRM4 (serine/arginine repetitive matrix 4)
